cellular response to arsenic-containing substance
Rattus norvegicus, Gene Ontology annotations

Any process that results in a change in state or activity of a cell (in terms of movement, secretion, enzyme production, gene expression, etc.) as a result of an arsenic stimulus from compounds containing arsenic, including arsenates, arsenites, and arsenides.

Identifier: GO:0071243
Synonyms: cellular response to arsenic
Parent terms: is a response to arsenic-containing substance; is a cellular response to chemical stimulus
Child terms with annotated genes: cellular response to arsenite(3-) (3); cellular response to arsenite ion (3); cellular response to sodium arsenite (6)
Aspect: biological process
Evidence codes: IEA electronic annotation; IEP expression pattern; ISO sequence orthology; ISS sequence or structural similarity

Genes annotated directly (12):
- Ddx3x (DEAD-box helicase 3, X-linked): involved in, ISO
- Gsto1 (glutathione S-transferase omega 1): involved in, ISS; ISO
- Gsto2 (glutathione S-transferase omega 2): involved in, ISS; IEA; ISO
- Hmbs (hydroxymethylbilane synthase): involved in, IEP PMID:10416273
- Hmox1 (heme oxygenase 1): acts upstream of or within, ISO
- Met (MET proto-oncogene, receptor tyrosine kinase): involved in, IEP PMID:16876216
- Mknk2 (MAPK interacting serine/threonine kinase 2): involved in, ISO
- Ppif (peptidylprolyl isomerase F): involved in, ISS; ISO
- Rnf4 (ring finger protein 4): involved in, IEP PMID:20943951
- Urod (uroporphyrinogen decarboxylase): involved in, IEP PMID:10416273
- Uros (uroporphyrinogen III synthase): involved in, IEP PMID:10416273
- Zfand2a (zinc finger AN1-type containing 2A): acts upstream of or within, ISO

Further genes annotated to more specific terms (12):
Zc3h12a Mapk13 Myc Slc38a2 Ube2d2b Dhx36 Atg7 Zfand1 Daxx Hnrnpa1 Vcp Hsf1
